SUM44PE (part 1 of 2)
Homo sapiens, Harmonizome dataset Heiser et al., PNAS, 2011 Cell Line Gene Expression Profiles

Set type: cell line
Association: gene-cell line associations by differential expression of gene across cell lines
Measurement: gene expression by microarray

High expression (2430):
MEPE, ASXL2, GTF2H2, SCN1A, CPXM2, MAOB, HLA-DQA1, SERPINA5, GARNL3, HUS1B, CPA6, CD53, JAKMIP1, RPGRIP1L, MATN3, ABHD1, PHYHD1, ASAH2, CACNA2D3, DISP1, ABCD3, GABRG1, TTC32, GRIK4, ALG14,
GPD2, NPC1L1, GRM8, EXOC2, RYR2, MYO16, LPGAT1, ATP8B4, ZBTB34, SLC28A2, TRGV9, THRSP, PLEKHB1, GPR26, KCNJ3, KCNJ1, CCDC141, ZBTB43, RWDD3, SYNPO2L, FTO, SERPINA11, SLC5A8, TXLNB, ALB,
FLT3, EIF2B4, ZMAT4, RALGPS1, CCDC18, ACMSD, AMBP, SPDYC, CCR3, PPM1J, KCND3, PROX1, TMPRSS6, ABCC12, KLHDC7A, SLC2A8, RBL2, TLCD4, FMO9P, NCOA1, DDX1, LRP2, LMX1B, SUPT7L, KCTD21,
KCNS3, PCK1, NOSTRIN, LMO1, PKIB, EIF4EBP1, CUL3, C4BPA, SLC35A3, KHK, AKAP5, SLC66A1, PUM2, GPRIN3, TCIRG1, TRAF5, MIPOL1, FRYL, FCHO2, HEATR4, PECR, RHBG, AKTIP, NADSYN1, OR7E85P,
NRBP1, NQO2, USP35, RBM44, FNBP1L, ESR1, TRAK2, TTC21B, HS1BP3, EGFL6, LAPTM4A, CHD9, PTP4A2, SLN, PDLIM3, PGLYRP2, OCIAD1, BCL2L11, CCDC121, PREB, ZC3H6, PKP4, COMMD3, ATP7A, TESMIN,
NDUFS1, DTNB, POU2F1, FIG4, LIPN, RAB10, PLPP5, DLG2, HSH2D, SNX14, SERGEF, GOLGA7, HEPH, CNN3, CCR8, ACOT1, MDGA1, DEFB110, CLCNKA, POLM, RAPGEF4, AFP, ATP1A4, ADORA1, AKR7A2,
ATAD2B, CORT, ACVR1C, ZMYND12, MSRB2, ZNF197, SLC44A3, SNX17, VPS13D, PLCD4, MC5R, GTF2E1, REEP1, TRIM36, ADIPOR1, IRAK1BP1, GMPR, AHI1, SLC4A1AP, PTBP2, MCM6, NUMB, CREB1, ATG10, CCNT2,
OR6C70, SUB1, NENF, SULT6B1, CBLN3, CENPO, CCR2, NANOGP1, SMC6, SLC27A2, AFF1, HADHA, AP3S1, TACC1, BDP1, ANGPTL2, ZNF445, TXNDC16, CDKL4, PPP1R12B, IQGAP2, USP45, RSPH3, METTL27, CAPZB,
RNPEP, DR1, GCLM, DNTTIP2, PCYOX1, GPAT4, ZNRF2, NARS2, NBEAL1, GTF3C2, WDFY3, NOX5, PLEKHA8, SLC22A17, ALDH9A1, SYT9, PPM1G, ZCWPW2, NFU1, POLN, CYP2R1, TSKU, FAM234B, SLC30A7, AMTN,
HINT3, DRC8, MCCC2, ACADS, GNMT, SMOC2, ERBB4, NSD3, DDHD2, GOLGA4, ITGAL, PHF14, BAZ2B, ALG8, BAG4, TAPT1, OCIAD2, GUSBP1, CDC14A, DNMT3A, ACOT2, GALM, SYCP3, HP1BP3, POGK,
HSD17B7P2, TOP2B, ATP5MC2, ACACB, RET, DRC10, MPV17, GPR155, KIF3C, CASQ1, ZBTB37, RERE, CATSPER2P1, FCGR2A, ITGB1BP1, PRDM2, LETM2, HADHB, REL, RCE1, TMED4, KCNH1, KRTCAP3, EID1, BRPF3,
ZNF680, ITSN2, IFT172, RDH16, AKR7A3, INTS4, ABCA4, PLPBP, NAT1, SAMD8, LSM1, KNTC1, WDSUB1, TNRC6B, PAQR5, FGF7, CA14, MRPL33, MACROH2A1, SEC24A, ZNF638, TMEM62, BCAR3, ZSWIM5, HIGD1A,
SYNJ2, BLVRA, ZMAT1, ERO1B, AQP11, MSH3, GMPPA, RPL22, ZNF619, CMBL, GTF2H5, NR4A2, TBC1D12, MCEE, TDH, CYP3A5, TST, SHANK2, FIGNL1, ALDH4A1, SMYD3, NUCB2, SPR, RABEP1, REPS1,
CCR6, IGSF8, MYB, CAPN8, SYT1, PPP1R3B, RNF24, NME4, KCTD18, OR7E91P, EVL, ETFA, PFKFB1, NOS1AP, DNAJB7, GLOD5, FAAH, SLC22A1, FRMPD4, NAIP, UNC5A, CMYA5, IRX5, ATP5MC3, COXFA4,
BPHL, KCNC4, H3-3A, LDLRAD1, IPO9, RC3H1, PSD4, APOD, NFE2L3, MRPL23, FAM120B, HEBP1, CD81, PHYH, SUCLG2, MGAT4A, NKTR, LRIG1, ICMT, DIS3L, SCRN1, CIDEB, TMTC1, CDSN, CYP2C9,
DBI, UBE2D4, OR4C13, MYO6, PYCR2, SERPINB6, CTDSP2, ANKRD30A, DQX1, HDC, MYCN, SPOCD1, CDAN1, CHPT1, SNRK, GUK1, RTN1, CLCNKB, RABGAP1L, NBL1, IBTK, THAP5, UBR4, ZNF513, RAPGEF6,
RHBDD2, RBKS, SLC1A2, SETMAR, ZFYVE21, GCHFR, PDCD6IP, TFAP2A, DNAJC12, CNNM3, SPCS2, ALMS1, STYXL1, FOXI1, HSD17B7, CEP350, NT5DC1, BCL2, TMEM134, CCPG1, SLAMF9, TRIP11, ATP11C, LIPJ, SORBS1,
RSF1, SPINK4, CHST1, GSTA3, TAT, F13A1, ADA2, TBXAS1, STK31, LGI1, CX3CR1, NPY5R, ABCC8, SPARCL1, SHC4, TTR, RAP1GDS1, EBF4, H6PD, IGFBP2, ATF6, CXXC4, GPR19, ZNF718, PTPRT,
CYP20A1, KCNE4, GCC2, PER3, ART4, COLQ, AFF3, WDR35, PHIP, ALG10B, TAS2R42, MAPK8IP2, PC, CLNS1A, CFHR4, SORBS2, ARSA, MORC4, HTR1E, HNMT, PLA2G6, UBR2, ZNF678, GFPT1, SELPLG,
ITPR1, VAV3, CILK1, ST8SIA3, CA5A, PLCE1, PAH, TTC6, STC1, SKIC8, GAMT, TRAF3IP2, RCBTB2, DECR2, NDUFC2, CCDC112, TMED10, PPME1, IGHMBP2, KCNJ11, SLC29A1, ARRB1, BIK, MTX2, MAP7,
ING2, RAPGEF5, PDHB, SRPK2, ECM1, FKBP4, RNPC3, LNPK, GLUL, DNAJC1, ATG12, ASH2L, GPR137B, ZNF703, F8, LRRC15, GAB2, SEC22C, MANEA, ATP5MKP1, ARID2, HSPA1L, CD302, STX18, DBT,
ARF5, CCM2, SERTAD4, ZDHHC14, GLUD2, CBY2, KIF1B, DHTKD1, ANKRD39, DEFB112, REPS2, ALG10, ABCC11, HMGN3, ODAM, IL6ST, PPP4R3B, STT3B, IL17RB, ZNF75A, SASS6, DCX, ACO2, CHDH, RNF169,
SOX5, HSFX1, MRGPRX4, TMEM131, CLU, SDHB, DMC1, YAF2, FRS2, NXPH3, RHOB, CCRL2, ST7, TMEM121, SSR4, SLC25A33, MAP4K3, XYLB, LMBRD1, NDST4, HPN, DGKD, LRRN2, STMN2, RGS5,
FMO4, ELMOD2, HSD17B4, IRX3, BIRC6, ST13, UCP2, TAPBPL, GTF2A1, CALCR, PTMS, RAB11FIP1, DHRS4L2, ASMTL, ENTPD5, LIMD1, SATL1, NFKBIZ, SAR1B, AMY2B, MORN1, PHF10, BTBD7, DNAJC16, RAB6A,
HHAT, ZSCAN29, ZNF621, MARCHF8, CACYBP, RIBC2, SYNE2, RANBP2, BLOC1S1, AP2A2, POLE4, CTNNBIP1, NR2E3, GLCE, SPEN, TMEM185B, NSL1, TMEM184B, PXMP4, RCOR3, CFHR3, PPM1A, CAPS2, THSD4, SPATS2,
SERPINA1, MRPL53, TMEM106B, HBS1L, RNASE4, TMEM64, ATIC, CAD, PITPNM2, FLACC1, OR7E125P, RAI2, OR2T29, RALGPS2, OGDH, CASP8AP2, OVCH1, PPARD, XRRA1, KRCC1, NTNG1, GORASP2, ALOX15, ABCC2, GAB1,
TMBIM4, COMMD1, MRPL21, CHST8, APPL1, PCBD2, PRTG, PHETA2, SLC38A3, KIF13A, DPH5, SLC35B2, KIAA0040, PAK1, ADGRB2, CERKL, EPHX1, TMCO1, SNX25, KCNJ13, CNOT6L, AURKAIP1, RASSF3, ARHGAP29, GHITM,
SPAG6, RPS23, PPP1R3E, SLC25A17, KLHDC9, RASSF6, FH, ESPNP, NR3C2, RER1, STEAP3, PHF3, OR6C75, PPP1R3F, CISD2, SPSB1, CTSD, SLC60A2, TCP1, LGALS8, CYP4V2, COX7A2, ASF1A, TMEM183A, SYT12,
AGBL5, ATP8A1, GAL3ST2, NDUFS2, FARSB, SF3B1, SGCE, AMY1A, STX7, ALDH6A1, DDX59, PDE11A, LYSMD3, GGT1, B4GALNT3, RPS6KC1, TEC, GGT2P, ZNF33A, STOX1, FGFR1, SGSM3, BNIPL, KITLG, ARHGAP26,
NT5C1B, AAMP, MMAB, H2AZ2, ARHGEF10L, SLC30A5, PMM1, NPY1R, GLUD1, RGS21, SEMA3G, COP1, TMED3, LRG1, IRS4, SLC30A8, FSIP2, P2RY10, NIF3L1, PPA2, SUCLG1, TLK1, ZFHX3, CD151, RHOD,
CATSPER3, SYTL5, TMSB10, CAPN3, INHA, COPA, XTBD1, COQ6, NDUFA5, TPMT, CCDC91, FANCI, CCL3, DNAH14, CYB5A, OVGP1, MAP3K1, DHRS4, HUS1, SSPN, GSTK1, SIGIRR, CASK, MRPL35, SLC30A1,
COX5B, CYP51A1, PRRC1, HGD, TMEM41B, HIBADH, PEX7, TTC21A, DEPDC4, AMY2A, GCAT, UFC1, GINS4, TMEM120A, ARID4A, PAXIP1, PODXL, FAM133B, USP51, DAD1, OR1S2, UVRAG, STARD8, CFAP70, ITFG2,
FGFR4, OSBPL10, ERLIN2, MAK, UBP1, RELL1, CSRP1, COX7A2L, KCNK15, RBX1, MAST4, CIB1, FAM120C, SHLD2, UBR1, AVIL, SSU72, NAGK, NAP1L4, FAH, FBXO42, SORD, SLC39A6, TBL2, SEPTIN14,
PAAF1, SDHC, HEY2, LONP2, LRP2BP, ALDOA, MGST3, MAP3K7, GSTCD, YIPF4, SLTM, DEFA3, FAM25A, MYO5B, SLC27A3, GNGT1, SMPD2, ANKRD9, ZNF800, OR10AG1, SETD5, SCARA3, OR5H6, ADAM9, RPAP3,
NUP98, STK16, MAN2C1, SND1, GUSB, PLA2G12A, SNX13, ZNF672, USP34, GGA2, SERINC4, RGS22, RIPK3, KBTBD2, RPS3, LCMT2, SERHL, SLC7A8, FAM20B, BRF2, TM2D2, CBY1, FAM47A, PDE7B, RNF103,
COPZ1, CATSPER2, SPG11, CDCA7L, RHBDD1, PSMA2, ALDH3B1, RAB4A, TMEM187, MSX2P1, ARHGAP12, ZNF117, ADHFE1, B3GALT2, PPP4R2, ANKRD44, VPS50, RALB, FOSL2, CRAMP1, MT1G, CCNC, UTRN, TMCO4, NINJ2,
PHF21A, UPP2, CD63, TMF1, EML4, PLCXD1, ADCY1, ATXN10, RNF187, GSTA4, SEC11C, SLC25A2, ATXN7L1, OR8B3, ZBTB41, LSM5, IMMP2L, WWC2, PRRG4, SULT1C4, CDC40, LYPLAL1, OR11G2, FFAR2, DSPP,
STARD10, CD83, SCUBE2, IGF1R, ZNF35, MOV10, MYLIP, GK, B3GALNT2, SLC5A7, GPR137C, SUMF1, PPP1R9A, SULT1A2, GUCY1B2, THAP12, LATS1, COX6C, DEFA6, RERG, PPM1H, RBBP5, RUFY3, UNC93B1, RSPH10B,
CLIC2, MRPL19, UGT2B4, HMOX1, ULK4, MED13L, KRTAP5-9, ANK3, ATP5F1B, PPP1CA, OR2A2, ADCY4, SERF2, TMEM63C, IL17RE, SACM1L, PPIL6, PHKA1, NRIP1, GORASP1, SLMAP, CYB5R1, ATXN7, STK36, STAP1,
FRRS1, NDUFA6, THNSL2, ZNF185, CLMN, TBP, SRP19, CYP4Z1, OR5B2, SNAP25, PIGT, STYX, GPBP1, RGPD4, AFF4, SH3BGRL2, CDY2A, FCRLB, CYCS, POLE, PKD1L1, AFDN, DHX15, LARS2, TMED2,
COMMD10, KRTAP4-5, ANKRA2, TMEM87A, SESN1, ATP23, SGMS1, TRPV3, NUDT6, AQR, CLASP2, UBE2B, NBPF3, MAGIX, IMMP1L, NOVA1, PROX2, DYNLT1, GCLC, COMMD7, OPN3, MRPL48, NDUFS8, SLC25A38, TSG101,
SDCCAG8, UBE2E2, KLHL31, FUCA2, HSPE1, AFG2A, PEX19, FYCO1, ATG16L1, GGPS1, FBXL17, ATG16L2, NDUFV1, EIF2AK4, RGPD5, SEMA4C, CREG1, ESPN, LRRC39, ZNF33B, RPS6KB2, RNASET2, ARL11, MDM4, AMACR,
PYY, CLDN2, ABCB9, SEC63, PFDN5, RAB1A, PPP1R14D, PCBD1, RANGAP1, PDZK1, NEXMIF, GPX2, MRTFB, MAT1A, TBL1Y, RWDD1, CTTNBP2, PRDX6, MAPK13, ZNF292, ANKS1B, CPSF3, SQSTM1, IMMT, EP300,
GGT6, RGPD8, THOC7, ZNF705A, WNT11, LSM3, USP21, CAPN13, FBXO47, HTR1B, CYP3A4, TSPY1, CLK4, MLH1, DNMT3B, SLC24A1, INPP4A, BTF3, TMPRSS11F, TGFBR3, IL17RC, EIF2AK1, TENT4B, KIF21A, ZIC3,
ERGIC3, MAGED1, CTDSPL, SLC22A4, IFT70B, SEPHS2, CHCHD5, TNKS2, TSHZ1, DENND2D, DGKZ, HSP90AA1, ACOX3, GPR135, UEVLD, UHMK1, CETN3, PAK6, TBCA, CALCB, AFTPH, TMEM106C, YKT6, SLC1A4, SNAP23,
VEGFD, EXTL2, SLC35E2A, SNX24, PJA2, SYT13, HNRNPU, NXF5, CCL3L1, HGSNAT, TAFA2, NDUFB3, MFN2, ASAH2B, EFS, YPEL3, SHROOM3, SLC39A9, OR9A4, CD99L2, RPP14, FBXO41, PPP2R5A, PIK3C2B, CTTN,
SOD3, DLL4, CLDN6, ALPL, SLC12A2, SRP14, EML5, LHX9, SEPTIN10, RPS6KA6, POF1B, RIF1, ATP5F1C, STON1, SLC5A11, TTTY6B, CSHL1, IGLV3-25, GPD1L, PARP1, DHX29, NEIL3, RNF181, SEC24D, COX7C,
IMPDH1, REV1, RALA, DARS2, SAMM50, MAPRE3, ITPRID2, FKBP9, KLRF1, MTMR7, SPIN2A, ATOX1, ANXA11, RBM45, CYBRD1, SPAG16, PANK4, RNF150, SIAH1, NRXN3, AFG2B, UTS2, POLD2, STK32B, EP400P1,
OR4F6, PIK3C2A, COX7B, PPIC, TNFSF12, SLC44A4, GDAP2, TTLL5, BLTP1, ELF2, KIAA1217, PTPN4, ADAMTS4, OR5D3, AKR1B10, XRCC5, PLCB1, HTATIP2, OVOL2, IRX6, ZFX, MPHOSPH9, NVL, NEDD1, IFNA14,
OR10A2, NOD2, EEIG2, ELP2, ACVR1, VANGL1, TSPAN5, TARS3, ARID5B, KCNK1, ENPP5, OAS1, THAP3, STARD3NL, LRFN2, EIF4EBP2, SENP1, CLN3, EFCAB6, HGF, RPS26, CDR2, ZBTB7B, RXRG, KIF13B,
OR4C46, MBD5, POLD4, GPRASP3, BMP2KL, MGP, CCDC125, BCLAF1, DIP2B, BEST1, GPR143, GNB1, KIAA0232, FTH1, AGGF1, C1QTNF6, REEP5, IARS2, DGAT2, PPP2R2C, RAB5A, PHKB, FADD, FOLH1, RASA1,
MARCHF6, BCKDHB, GJE1, RTF1, APH1B, OR2J2, SIL1, ZFYVE1, SNX1, ZCCHC10, ANXA9, ARHGEF3, ACAT2, RPE, BTAF1, PAPOLA, RPLP1, MAML3, SLC35F4, CR1L, MOV10L1, ZNF451, OR5K3, UBE4B, MANSC1,
FUNDC1, DNAH5, TACR2, KTN1, CTNND2, CRIP3, PDXDC1, KIFBP, BABAM2, RGPD2, SLC71A1, CAPS, ARHGAP18, MGST2, TENT2, MBOAT2, GPR39, GTF2IRD2B, PARD3, TSPAN8, TRIM23, ANOS1, PTPRR, SEC13, RNF182,
ABHD12B, WASHC3, ANKRD54, PDPK1, COX18, LRRC32, FAAH2, HEATR5B, RAB5B, CSN2, TMPRSS3, MANBA, USP47, CENPA, ARID4B, KMT5B, DDC, BLZF1, SATB1, TRPV1, PPM1B, LTB4R, KIAA1143, TSNAX, IQSEC2,
NUDT13, ARMCX1, ZNF107, CCDC62, PGD, WASHC2C, MMRN2, BORCS5, GJA1, RASGEF1B, DYRK4, OR11K1P, TSPAN12, MAOA, VPS54, TNFSF4, GLDN, SPINK9, BAZ2A, REEP3, SMUG1, INPP4B, CPT1B, PPFIA1, SLC25A40,
PPIA, LRRFIP2, BMPR1A, MACROD2, TSPAN4, SYAP1, SERPINI1, ZFYVE16, SCAPER, PYCARD, ABCB6, KRTAP5-6, EPB41L5, OR10H2, SESTD1, CCDC126, TSPAN31, GPRASP1, ACAD10, BCAP29, STAM2, TPCN1, MTHFS, MLH3, ARHGEF19,
RTL9, TDO2, TMEM35A, DISP3, ATP8A2, EAF2, EEF2K, WSCD1, GAK, OR9G1, NGRN, MOCS2, NDST1, MBD3L2, SYPL1, CCDC92, BRD8, MCUB, MTHFR, CD164, WASHC2A, MAGEB5, PLEKHA6, ZDHHC2, RETSAT,
HAVCR1, RHOXF2B, HAT1, RNF141, GKAP1, TCEA3, DEFB121, SMG7, FAM8A1, CADPS2, RIC8B, HDAC11, CABYR, RNF146, STS, NDUFA9, ABCA12, ATG2B, OR5H14, ARL15, SLC35F5, SP3, DHCR7, RAD17, ARRDC5,
FBXO16, PAIP2B, HERC1, MTHFD2, OR10AD1, SCYL3, HYCC2, IFNA8, SEMA3C, DNPEP, IFITM5, UQCRQ, ZNF84, AGL, DARS1, DERA, ZBTB7C, CBR4, ATP13A5, OR4A47, TRIM34, GFER, FBXO4, SQOR, VPS39,
E2F8, CNTNAP2, ITPR3, RHOC, HACD3, GTF2I, KIF12, MEGF6, FRMPD1, OR2AG1, RP9, ACVR2B, WNT3, RBMY1A1, PCDHA3, ADSS1, GLB1, PIK3R1, HIRIP3, USP53, THAP6, IRF2BP2, TPRKB, ARL8A, SYNPO,
DRC3, TMPRSS11E, TBCE, ATP5MF, ADAMTS15, NODAL, OSGIN1, SERINC1, CTSH, GRIPAP1, PTPMT1, ACAA1, KRTAP5-10, PRKAR2B, WIPF3, TANC1, IL3RA, RARS2, KLKB1, TMEM129, SFXN2, ARFGEF3, DLGAP1, AKR1C2, ABCB10,
ITPK1, FANCL, NUP133, ADGRV1, ARHGEF6, IDE, CREBL2, KRTAP5-2, MAP3K2, WDR48, ADAMTS17, CORO1B, RAB13, ELOVL2, PRR4, MYSM1, ACVR2A, EPM2AIP1, PTPN21, KCTD1, AZI2, NEBL, PPIG, MMP16, SLC5A6,
PSME4, PYHIN1, DDOST, ZDHHC3, ARFIP2, IGSF9, RYBP, KCTD6, APC, GNAO1, CHCHD2, SMN1, CFAP92, CLEC16A, FOXP1, ACOT6, SLC10A5, OR52H1, CCDC74A, ALDH2, TTC8, HS6ST1, ERP29, ABHD5, SCARB2,
PTER, ZNF605, COG2, OR4F5, YPEL5, PRKG1, NKIRAS1, PLEKHH1, PCMT1, SENP6, TMEM116, OR7E5P, UGT1A1, PYM1, GLRA2, CAPZA2, SLC26A1, IL20RA, OR51J1, ZRSR2P1, PMVK, SETBP1, ARF4, RGPD1, ANP32D,
IL1R1, FMO1, CCDC127, TAX1BP1, SRXN1, DENND10, ASCL1, ULK3, LRRK2, SMYD2, BMP2K, PLCZ1, CPEB3, CDC73, PIGH, KGD4, FRK, GTF2IRD2, GRB10, VAMP4, AGTRAP, SCGN, SLC16A2, SLC2A4RG, SLC25A36,
ZC3H11A, TC2N, OR2T5, FZD7, PXMP2, BEX5, TYRL, OR5AS1, SIRT3, MTCH2, LNPEP, REST, UBE3A, OR52B2, ZNF354B, CPEB2, XAGE5, BMPR2, NIPBL, TRPC2, ARPC1A, PANK1, NFATC4, LDLRAD3, H2AJ,
CCDC74B, TMEM63A, BCAP31, RAP1A, TRERF1, ANXA6, IL1RN, RORA, CNR1, VN2R1P, IGSF9B, ATP9B, PRR15, NDUFB10, SPAG11B, IQCF1, NFIB, CDC25C, SLC10A2, CDK5, MINDY2, AKAP14, DNAJB2, DNAL4, FIBCD1,
OR5K4, USP39, MUCL1, RNASE3, RPS27L, PFN4, TAF10, PPIL4, HERC2, FSD2, CYLC1, TBL1X, CASP6, TBC1D15, APPL2, MS4A1, MTRF1L, NDUFA2, WSB2, UGT2B17, ACBD6, ZNF609, RMND5A, TAS1R3, RBM43,
TATDN3, GPR157, NEDD4, ZBTB24, ZNF662, AKAP9, TICAM2, TYSND1, TMEM92, FOXP4, USP3, FUT8, CALCA, MED23, MRPL30, FASTKD1, FANCM, ERCC8, UBFD1, SPRED2, RPL31P10, COX5A, VRK2, RFESD, CYSLTR1,
DMXL1, GLTP, OR6C68, SLC18A1, ITPKB, TBC1D9, CCNL2, RBBP6, STC2, ACP3, DIO1, CALML6, ZNF138, CREBBP, PEX1, CCDC73, OBSL1, OSR2, ICA1, SAP130, PRKAA2, MIA2, CNKSR3, ENPP1, PARD3B,
MON2, CCDC66, ZNF341, GPX4, GNB4, KCTD3, CLGN, OR51A4, RETREG1, STARD5, ENSA, PSMD6, F13B, C1GALT1C1, RNF133, MESD, NANOGP8, PTPRK, USP38, TNK1, ANKAR, MGST1, TOMM7, EVC, TMEM120B,
FBXO38, SH3TC1, TXNDC9, RPL14, SFT2D1, LIFR, NEIL1, IFNA17, KIF2A, IGLV5-37, NAXE, GCNA, TMTC2, SULT1A1, ZNF37A, TBC1D5, PPOX, CEP68, CDY1, CACNB2, NACA, TIGD6, HDX, CTXN3, NEU4,
BRCC3, KRTAP5-7, FGF13, SIPA1L2, KIF15, VDAC1, IDH2, P4HA1, LIN52, DDX17, PIP5K1B, PINK1, FOXD4L3, PARN, HEBP2, SEC23B, TLR5, ARID5A, CEACAM5, ASB9, ARIH1, PARK7, SMARCD3, MIA3, PEX13,
FAM114A1, UCHL5, TCEAL7, DAP, PSPH, ZC3H7B, PDZD11, POLD3, G6PD, PRLR, ZCRB1, ZNF512, OR4K5, CTPS2, NUF2, DYNLT3, CD22, GPR153, ARL6IP5, JCHAIN, PMS1, HIVEP1, WDR20, ARL1, MEIG1,
ZNF398, WDR25, GABBR1, OXCT1, DALRD3, FBXO21, FABP7, HERPUD2, SREBF1, TMC5, IFNA16, GRINA, EPRS1, CDY1B, SEL1L2, COL4A4, MSH6, OR5B3, ZNF92, CPNE4, AAAS, DNAJC17, TIA1, TPD52L1, GARS1,
CUL7, TYW1, ATP6V1B1, SYCE2, CS, LTA4H, TUBA3C, HEXB, ST7L, OR6C6, MAPK9, CTDSP1, PRAMEF1, SNCG, ZFAND2B, IMP3, OR9I1, BAGE2, SMPD1, ZNF248, CCDC93, FAM90A1, ACP2, HSD17B8, VPS41,
UMODL1, TPPP, MAGED2, PDIA3, KCNE3, MTA3, BUD23, P2RY6, RNF111, OR2AE1, HSD3B7, HSF5, HSPA9, HSFY1, SYNGR4, RAB41, UBTD2, CPB2, AGA, TRIM43, AHCTF1, GFRA1, GLRA3, FBXO9, ITPR2,
ATP5ME, TSPAN13, MADD, TKT, DLG5, CEACAM8, ARSH, BBOX1, LGR4, ZDHHC11, ARSD, SRP9, LRP5, FCGRT, REV3L, ITFG1, DHX9, ALG1, RFPL3S, GTF2IRD1, LYG1, KIAA0319L, OR2T3, TOB2, LPIN3,
SCGB2A2, MTFR1, HSPA1A, SH3PXD2B, ARPC3, NDUFAF1, ABHD4, DACH1, ZNF467, ADAM20, CASP9, CCDC39, MAPKAPK2, CTRB1, KRT32, ARL13A, SEPSECS, PTPN6, MARCHF7, ABHD3, TPR, RXFP4, ABAT, DMP1, PPP4C,
ONECUT2, GANC, ARFGAP3, GRIP1, UBL3, MSX2, YIPF3, TDRD9, CEP152, NEK7, TSSC4, ETNK1, TMEM161B, UBN1, PLA2G10, LRRC1, SLC19A2, KIF25, ZNF318, SH3BP5, ARMC10, SMAP1, PLEKHA3, TMEM185A, LRIT2,
SSBP2, HOMEZ, FNDC7, SLC25A45, ATG5, ANKRD17, EDEM3, GFM2, ILK, NHSL1, MSMB, PTPN18, OR4B1, CKMT1B, VTI1B, GIN1, CXCR4, ARL6IP4, OR4F15, ANXA7, RNF10, GPR52, ARFGEF2, EIF4E, IWS1,
TCEAL5, HERC2P2, SNX3, IGFBP5, NICN1, CPLX4, OR5C1, USP8, SCRN3, TRIM4, DTNBP1, RIOK2, DEFB103A, FAM135B, SMPDL3A, ARSB, AKR1C1, OSGEPL1, S100A7A, TMEM156, MRPS14, AP3S2, DHRS7C, ATP5PB, PIGM,
OXR1, PRDX4, SRGAP3, CCNDBP1, ANKRD13D, SNAPC5, MAPK3, SELENOP, PCDH19, LINGO1, CAPN7, HIPK2, MGAT5, MBD6, GSTM4, CELSR1, DNAJC11, NANOG, HELLS, CLK1, CCDC34, FOXO3, OR13C4, CTSO, ELAPOR1,
CROCC, CCNP, CEP126, PGGT1B, MUC5B, IFNK, GTF3C6, NBPF14, RPS26P10, CA8, COG5, SLC35B3, NDUFAB1, NDUFB11, BPY2, TMTC3, TLN2, TRRAP, OR10G3, S100A13, OAZ3, SHPRH, NDUFS6, TENT5C, NBPF10,
ALKBH1, UST, CAPZA1, ABHD12, KLHL5, XPNPEP3, PRAMEF17, IFNA7, VN1R4, NRBF2, EMP2, RBPMS, HS6ST2, GALK2, RALY, PHGDH, OR3A1, PRRT2, CCDC144BP, ZBED5, FBXO40, CA12, P2RX4, PCDHB2, RPS19BP1,
DENND10P1, OR7A17, UNC13C, SEC24C, CCDC110, NEU3, CASP8, DIPK1A, DAAM1, USP5, PLEKHG3, SPANXN4, TWIST1, HECTD2, AKR1C3, LRIG2, PTGES3, WTAP, COQ10B, GOLGA3, TRDN, EIF4E3, AKAP13, HOXC5, SGO2,
PRP4K, TMEM63B, RFC5, PSMB1, PACSIN2, OR52N2, RAB11FIP4, PRPF40A, MREG, CTR9, OR10H4, SPIN2B, ELOVL5, PRR13, SDHA, GDPD3, FHIT, NCOA2, WRNIP1, MS4A3, NUP50, CCDC144A, PDIA4, SNX9, DMRT2,
SLC22A15, RETREG2, GSTA5, CASD1, MITD1, CDK2AP2, TTC31, SPATA6, SANBR, CST2, ANLN, DNAH10, INTS6, SLC35E4, PRAMEF15, NRSN2, SPATA12, STRC, CD99, RCC2, PPP1R2, HCFC1R1, HDAC6, OXNAD1, SV2C,
TGIF2LY, CENPQ, CSNK1G3, RNF14, SLC9A7, SNX22, PDCD2, GALNT3, LPIN2, ZNF747, BCL9, ATG7, NRF1, PARP10, PCDHA2, TTBK2, IBSP, IL33, FASTK, KLRB1, YIPF5, RTN2, OR2AJ1, GSTM3, TTC13,
SLC4A2, SCGB3A1, ANKRD31, PPCDC, TMEM9, ASB11, ZC3H12B, BCOR, ZFYVE26, DAZAP2, ROGDI, PRKCZ, CD46, CCDC13, RNF149, CXCL11, SLC30A6, ZNF626, SERTAD2, ZFYVE19, BRI3BP, AKT1, GLIPR1L2, PEBP1, MRPS34,
POLB, SLC38A1, DNASE1, PARP3, LRRC47, ZNF514, TMCC3, EIF4H, ZNF641, CHM, ALPK1, AGBL4, F7, TPM3, XRCC4, BMAL1, ZBED4, PIP4P1, VAMP8, PLA2G4F, THAP9, CHMP4B, CYB5R2, CHKA, PPP2R5C,
DEFB123, KLHL14, PDS5A, LBR, FER1L5, VKORC1L1, RBM27, BNIP3, PSEN1, GLO1, ZBTB2, YIPF6, HAO2, GUCY2C, SDC1, TRIM45, NUP43, MEST, MAD2L1BP, MCTS1, THUMPD3, MID2, ZFY, ZNF713, SMPD4,
ISX, PLEKHG6, FBXW8, LARP4, SLC25A5, STIM1, PCBP1, ORAI1, CASZ1, VDR, PCDHB13, OR4D9, SLC25A6, IFNA21, SSH3, SRBD1, EAF1, CREM, OR6C4, RPS15A, VPS37A, DYNLL1, ARHGAP10, CLSTN1, TARBP1,
AP2S1, ECD, TMEM175, MYL6, ZMYND11, CRYBG1, CFLAR, PSMD10, ZRSR2, MAPDA, SCAMP5, LAMP2, PDZD2, SRRM2, TM7SF3, MTREX, PDK3, PRDM11, SERPINA9, COPS6, GSTT1, PSG11, FZD1, DAZ2, PNPLA8,
SETD7, CATSPER4, BZW1, UTY, FSHB, BTBD8, SYK, ZDHHC4, COX6A1, ZNF695, ZWINT, BCDIN3D, CCNYL2, APAF1, TNS2, CSN3, RABAC1, EFHD1, MAT2A, CYP2C18, GLCCI1, MYEF2, ARL5A, ZFHX2, KRTAP9-8,
ACSM3, SLC10A7, TSPAN15, NDUFA1, ZSWIM3, SLC25A24, SMAD1, OR13C2, SCG3, PPID, DKK4, CBFA2T2, SREBF2, NDUFC1, DYNLRB1, KDELR2, RAB3GAP2, C1QTNF2, PBX1, ARHGDIB, SSX6P, CLPX, EXOC6, PTEN, SUMO1,
AP3B1, INTS11, AZGP1, DCST2, MPP7, CPT1A, DUSP19, H2BP1, APOBEC3C, LENEP, OR2M2, CD9, CEP290, NLN, FAM135A, ARHGEF12, FIS1, PSMD9, USP9X, TTC9, ECHDC3, HSPD1, AP1G2, SELENBP1, ERBB3,
STRAP, B3GNT2, GPRC5D, FLNB, FOXA1
